fatty acid metabolic process
Gallus gallus, Gene Ontology annotations

The chemical reactions and pathways involving fatty acids, aliphatic monocarboxylic acids liberated from naturally occurring fats and oils by hydrolysis.

Identifier: GO:0006631
Synonyms: fatty acid metabolism
Parent terms: is a lipid metabolic process; is a monocarboxylic acid metabolic process
Child terms with annotated genes: very long-chain fatty acid metabolic process (20); long-chain fatty acid metabolic process (40); fatty acid biosynthetic process (61); fatty acid catabolic process (42); lipoate metabolic process (1); lipoxygenase pathway (4); fatty acid oxidation (35); unsaturated fatty acid metabolic process (34); short-chain fatty acid metabolic process (1); medium-chain fatty acid metabolic process (9); methyl-branched fatty acid metabolic process (2)
Aspect: biological process
Evidence codes: IBA biological aspect of ancestor; IEA electronic annotation; ISS sequence or structural similarity

Genes annotated directly (3):
- ACSF3 (acyl-CoA synthetase family member 3): involved in, IBA; IEA
- LPL (lipoprotein lipase): involved in, ISS; IEA
- MECR (mitochondrial trans-2-enoyl-CoA reductase): involved in, IBA; IEA

Genes annotated directly: involved in, IBA (9):
ACBD5 THEM4 DECR2 HSD17B10 ACOT1L ACSF2 DBI ACBD4 ACOT6

Genes annotated directly: involved in, IEA (22):
- AACS (acetoacetyl-CoA synthetase)
- ABCB11 (ATP binding cassette subfamily B member 11)
- ACAD9 (acyl-CoA dehydrogenase family member 9)
- ACADSB (acyl-CoA dehydrogenase, short/branched chain)
- ACOX1 (acyl-CoA oxidase 1)
- ACOX2 (acyl-CoA oxidase 2)
- ACOX3 (acyl-CoA oxidase 3, pristanoyl)
- ACSL1 (acyl-CoA synthetase long-chain family member 1)
- ACSL5 (acyl-CoA synthetase long-chain family member 5)
- ACSL6 (acyl-CoA synthetase long-chain family member 6)
- ANGPTL3 (angiopoietin like 3)
- ASAH1 (N-acylsphingosine amidohydrolase (acid ceramidase) 1)
- CRAT (carnitine O-acetyltransferase)
- CRYL1 (crystallin lambda 1)
- EHHADH (enoyl-CoA hydratase and 3-hydroxyacyl CoA dehydrogenase)
- FASN (fatty acid synthase)
- HACL1 (2-hydroxyacyl-CoA lyase 1)
- HADH (hydroxyacyl-CoA dehydrogenase)
- HADHA (hydroxyacyl-CoA dehydrogenase/3-ketoacyl-CoA thiolase/enoyl-CoA hydratase (trifunctional protein), alpha subunit)
- NAAA (N-acylethanolamine acid amidase)
- PM20D1 (peptidase M20 domain containing 1)
- SGPL1 (sphingosine-1-phosphate lyase 1)

Further genes annotated to more specific terms (111):
HPGDS, CYP2C18, C1QTNF9B, A0A8V1A6N8, CYP4V2, ACSBG2, ACSM5, ECI1, HSDL1, OLAH, ECHS1, PTGES2, SLC27A4, LOC428872, ECHDC2, LOC121108947, PNLIPRP3, CYP2U1, ACOT8, LIAS, ACLY, ELOVL5, SLC27A6, VDHAP, HACD2,
ELOVL2, ABHD1, FAAH, LOC420562, EPHX1L, A0A8V0Z9H7, PLA2G4A, SCD, PTGS1, OXSM, ILVBL, SLC25A17, LIPG, PTGS2, LOC424491, SCD5, AUH, TBXAS1, CD74, CYP1B1, MGLL, PCCB, PLA2G10, ABHD3, CYP2C18L,
ACSBG1, ACAA2, ACSM3, LOC771362, ACAA1, LIPC, SLC27A1, A0A8V0XAT8, LOC121106957, LOC429098, ACOT7, ACADL, GPX1, MCAT, ACSM4, A0A8V1AE78, GCDH, CYP2C23b, HACD3, SCP2, ALOX15B, MIF, ADIPOR1, PTGES3, DECR1,
NDUFAB1, LOC420486, CYP2C23a, GPX4, PNLIPRP1, ELOVL4, HACD1, HAO1, ACAD11, ACSL4, ACSL3, LPIN1, PHYH, ABCD4, HACD4, HSD17B12, GSTM2, MGST3, DAGLA, ALOX5, ABHD2, ABCD2, ELOVL7, DAGLB, MLYCD,
LOC121106941, ECHDC1, HAO2, A0A8V0X186, LPIN2, ELOVL6, PTGR2, CPT2, ACACB, SLC27A2, ACACA
